# ZNF480 (zinc finger protein 480)

Organism: Homo sapiens
Source: ChEA3, Enrichr query co-occurrence library
Content: the 300 genes that most often appear with the factor in gene lists submitted for enrichment analysis

Co-occurring genes (298):
EGR1, NCOA3, POLR1B, LRIG1, PXDN, AURKB, FEM1C, GDF15, POLR1G, ZNF675, FAM111B, PDPK1, ZNF92, ZNF260, CTDSP2, LCOR, ZNF91, EPRS1, ARHGAP42, BHLHE40, ZNF551, ZNF614, ZNF845, ZNF253, ABCB1,
SERPINB8, TXNIP, FOS, ZNF254, ZNF107, ZNF566, ZNF267, ZNF83, ADM, ZNF616, HOOK2, CENPE, ZNF567, CHD6, HOOK1, BRCA2, BCLAF1, EFNA2, GNPDA1, ZNF615, HNRNPU, THBS1, PCDHB16, ZNF93, TFAM,
SGK1, B3GNT2, SMIM29, ZNF468, SLC38A1, CENPF, MELTF, ID3, NIBAN1, IER3, RESF1, ZNF613, CHML, HIF1A, ZNF701, ZNF350, GPATCH4, FZD9, HHAT, KLF4, ID2, PIK3R1, SRCAP, CXCL8, ZNF680,
ITM2C, TRAF3, MAT2A, PSAT1, ZNF146, RGS2, SRSF6, CHD9, ZNF518A, VCAN, LMNB1, ZNF33A, MYC, PAICS, SLC7A11, MRPS12, POPDC1, ZNF708, PRNP, CDC25A, DDIT4, HMGCS1, ZNF37A, ZNF644, COLEC11,
PUS7, HERC5, CENPU, PMAIP1, ZNF780B, ZNF28, CDC7, PCF11, ZNF766, PIGU, BIRC3, NRIP1, ZNF43, RRS1, TGIF1, MT1X, ASPM, NAA15, CISD2, ABLIM1, ZNF678, ZNF33B, SAMD9, TRIB1, CXCR4,
KIF14, ESF1, SKIL, CCNE2, CDK6, PKN1, CDC6, ZNF721, ZNF486, BTG2, CHEK2, DDX21, DUSP5, ABCA1, FBXO5, KIF21A, PRKDC, CEMIP2, ZNF121, BARD1, CELSR1, RPF2, RRP15, ATAD5, KLHL24,
ZFP36L2, MIS18BP1, ZNF525, IVNS1ABP, JUN, ZNF273, ZNF850, PHF3, ITGA6, PRKCSH, SMC4, MLF2, CCDC138, TOP2A, KIF11, ZNF160, FANCA, RB1CC1, SUV39H2, INSIG1, RBAK, FADS1, ZNF141, ZNF426, ZNF320,
THNSL1, RMI1, ZNF528, ZNF268, IFI44L, TNFSF10, CXCL10, CCND1, UTP20, TCF7L2, ANXA1, ZNF529, DNPEP, HMMR, PAK1IP1, LARP4, ZNF430, TUBA4A, GINS1, RFWD3, STYX, ZNF608, ZNF85, ZNF100, GADD45B,
MCM3, FNBP1L, DPYSL2, AMD1, SACS, BAMBI, ATF3, PAG1, MPHOSPH6, PODXL, CYP1B1, RNF138, IFIT2, ZNF765, DTL, MAP4K5, CEBPZ, MKI67, ALKBH8, CCL2, WDR43, ZNF226, ZNF331, ZNF227, NOP58,
PRKACB, KIF20B, TP53INP1, SLC19A2, BAZ2B, CPA4, SLC16A1, HSPH1, SLC2A3, KRCC1, HMOX1, HSPA4, RHOB, SOX4, SLC38A2, CENPQ, UHRF1, ZNF562, ZNF302, ID1, ZZZ3, UGCG, LYAR, UTP15, NFKBIZ,
ZNF772, ZNF134, MCM10, XRCC2, FAT1, TNFAIP3, PNPT1, WDHD1, BASP1, ADD3, OIP5, SASS6, ENC1, LONP1, ZNF559, ZNF117, DHX15, GDAP1, ZNF292, SNX10, CDCA7L, MEF2C, RBBP8, ZNF432, ZNF681,
IL32, AHNAK, PBX1, MTHFD2, RFX7, MSH2, SLC22A5, ZNF239, ZNF329, IQGAP2, KNL1, TIPARP, IFI44, VSIG2, ZFP36, CHEK1, POLA1, PLK2, ZBTB20, GATD3, DUSP12, NEURL1, ZNF234
